Organism: Homo sapiens
Source: miEAA, miRPathDB Reactome mature

microRNAs (34):
hsa-miR-152-3p hsa-miR-653-5p hsa-miR-148a-3p hsa-miR-19a-3p hsa-miR-106b-5p hsa-miR-888-3p hsa-miR-195-5p hsa-miR-301b-3p hsa-miR-15a-5p hsa-miR-877-5p hsa-miR-16-5p hsa-miR-424-5p hsa-miR-301a-3p hsa-miR-193a-5p hsa-miR-6716-5p hsa-miR-503-5p hsa-miR-646 hsa-miR-99a-5p hsa-miR-615-3p hsa-miR-454-3p hsa-miR-106a-5p hsa-miR-224-5p hsa-miR-3666 hsa-miR-130a-3p hsa-miR-34a-5p
hsa-miR-130b-3p hsa-miR-6838-5p hsa-miR-17-5p hsa-miR-15b-5p hsa-miR-652-3p hsa-miR-4638-3p hsa-miR-497-5p hsa-miR-4295 hsa-miR-3678-3p

microRNA set: Autophagy
